Organism: Homo sapiens
Source: Harmonizome dataset GO Cellular Component Annotations
Set type: cellular component
Association: gene-cellular component associations from curated gene annotations
Measurement: association by literature curation

Genes (24):
- BCAP31 (B cell receptor associated protein 31)
- CALR (calreticulin)
- CANX (calnexin)
- CD74 (CD74 molecule)
- HLA-DPA1 (major histocompatibility complex, class II, DP alpha 1)
- HLA-DPB1 (major histocompatibility complex, class II, DP beta 1)
- HLA-DQA2 (major histocompatibility complex, class II, DQ alpha 2)
- HLA-DQB1 (major histocompatibility complex, class II, DQ beta 1)
- HLA-DQB2 (major histocompatibility complex, class II, DQ beta 2)
- HLA-DRA (major histocompatibility complex, class II, DR alpha)
- HLA-DRB1 (major histocompatibility complex, class II, DR beta 1)
- HLA-DRB3 (major histocompatibility complex, class II, DR beta 3)
- HLA-DRB4 (major histocompatibility complex, class II, DR beta 4)
- HLA-DRB5 (major histocompatibility complex, class II, DR beta 5)
- HLA-E (major histocompatibility complex, class I, E)
- HLA-F (major histocompatibility complex, class I, F)
- HLA-G (major histocompatibility complex, class I, G)
- HM13 (histocompatibility minor 13)
- PKD2 (polycystin 2, transient receptor potential cation channel)
- SPPL2A (signal peptide peptidase like 2A)
- SPPL2B (signal peptide peptidase like 2B)
- SPPL2C (signal peptide peptidase like 2C)
- SPPL3 (signal peptide peptidase like 3)
- TAPBP (TAP binding protein)

Gene set: integral component of lumenal side of endoplasmic reticulum membrane
The component of the endoplasmic reticulum membrane consisting of the gene products that penetrate only the lumenal side of the membrane. (Gene Ontology, GO_0071556)
Link: http://amigo.geneontology.org/amigo/term/GO:0071556
